GO term: ribonucleotide binding
Species: Gallus gallus
Database: Gene Ontology annotations
Description: Binding to a ribonucleotide, any compound consisting of a ribonucleoside that is esterified with (ortho)phosphate or an oligophosphate at any hydroxyl group on the ribose moiety.
Identifier: GO:0032553
Parent terms: is a nucleotide binding; is a carbohydrate derivative binding
Child terms with annotated genes: FMN binding (13); purine ribonucleotide binding (1438); pyrimidine ribonucleotide binding (1)
Aspect: molecular function
Further genes annotated only to more specific terms: 1451
Evidence codes: IEA electronic annotation

Genes annotated directly (1):
- PRIM1 (primase (DNA) subunit 1): enables, IEA
